MEIS3 (Meis homeobox 3)
Homo sapiens, ChEA3 tissue library, liver

Content: genes co-expressed with the factor in samples of this tissue

Co-expressed genes (300):
NLGN2, KIRREL1, MRC2, LAYN, TPBG, ABL1, MARVELD1, FAP, ADGRB2, SH3PXD2B, SYDE1, CLIP3, FN1, EFEMP2, SPARC, MXRA7, NID2, RP11-339B21.8, GNA12, FAM171A2, MAP4, ARMC9, GPR173, NIBAN2, MEIS3P1,
SCARF2, COL1A2, GPX8, PALLD, MMP14, JCAD, RBFOX2, TMEM43, PTK7, FKBP10, ZBTB47, SLC9A5, B3GNT9, ADAMTS7, C22orf23, TP53BP1, MXRA8, CACNB3, DBN1, S1PR3, TENM3, ZBTB4, PXDN, FZD2, ACTN1,
COL16A1, EHD2, LTBP1, TIMP2, PCDHGA12, FGD1, TMEM184B, PIP5K1C, SMG6, ARMCX2, HOMER3, PCDHGA11, COL6A1, FBN1, ABCC1, SPEG, ADAMTS2, SLC9A1, GLT8D2, RAB11FIP5, PARVA, GLI2, SIX4, FZD7, RNF145,
UBE2Z, TWIST2, CDKN2B, POLR3D, CACNG7, COL5A1, SIX1, PFN2, RTL6, GPSM1, PAPPA, P3H3, ANKRD52, NAV1, COL12A1, NCS1, RECK, CHN1, WLS, PYGO1, RAB23, KCNK2, DKK3, DLG4, BMP1,
EPN2, CHD3, COL5A2, PIANP, DNAJC18, EDIL3, TRERF1, NACAD, CHPF2, CD248, CLMP, CSNK1E, COL6A3, HRH1, CTHRC1, LLGL1, MMP2, TMEM132A, CDH13, MEX3B, CNTNAP1, TMTC1, KIF3C, SSH1, POPDC1,
ITGB5, LPAR1, TSHZ3, PCDHGB7, DBIL5P, FKBP9, DDR2, NIPAL3, MAP7D1, CSPG4, COL6A2, USP22, LZTS2, SEMA3C, TANC2, ATP2B4, FZD6, TPM2, CKAP4, ALDH1L2, EVI5L, ANO4, KIF7, DZIP1, KCTD10,
FSTL1, CACNB1, GJA3, UBTD1, TMEM237, SERPINH1, YWHAQ, PKM, MOXD1, PTPRS, NFATC4, ARHGEF17, COL1A1, ADGRA2, SLC39A13, FOXD1, ZMIZ1, CD276, DACT1, CHST14, NXN, TGFBI, C14orf132, COLGALT1, DCTN1,
AC090094.1, ELF4, FMN2, COL4A2, SPRED3, RBM15B, P2RX6, MICAL2, ZNF827, PEA15, CDR2L, TNC, TMEM240, TWSG1, TRPC1, CLIC4, HOXB5, SYT11, PPM1AP1, PRDM4, MAML2, STC2, STXBP1, NALF1, AFAP1,
PDLIM4, GJC1, MTCL2, SCUBE3, GPR176, YKT6, KCNG1, MAN1B1, CALU, IQSEC2, KDM5B, DMWD, P4HA3, GPR107, NUDT11, WDR47, TRIM62, ADAM19, RBMS2, SYNC, FRMD6, LAMB1, SCRN1, LRRC17, LAMC1,
NUMBL, MAP1A, RHOBTB3, MAP1B, PLEKHG5, SNX12, DTX3, SLC16A3, EFS, TRAM2, MORF4L1, P3H4, CUEDC1, MPZL1, IGFBP6, MICALL1, MTCL3, SMAD3, MBTPS1, TENM4, LRP11, WNT5A, RP1-290F12.3, SH3GL1, YBX3,
NTM, LDLRAD3, SZRD1, LOXL1, UCN2, ARHGAP23, CSRNP2, DIRAS1, ARHGEF10, EXT2, CBX6, PXN, ARMCX1, SUFU, PIAS3, CCDC89, NAT14, MFGE8, TULP3, RAI1, SV2A, ZNF532, ADAM12, WWC3, PDLIM7,
TPM4, LIMK1, AP2M1, RHOQ, GALNT7, C8orf48, CAMSAP2, DLG5, CBX1, EPHB2, MPP2, JDP2, LTBP2, BFSP1, SEPTIN11, PAM, AP2B1, HOXB6, NOTCH3, PDGFRB, GPR161, WNT5B, PCDHGC3, YEATS2, TRIM32
